Organism: Mus musculus
Source: miEAA, GO Annotations indirect mature

microRNAs (1):
- mmu-miR-340-5p

microRNA set: alpha9-beta1 integrin-vascular cell adhesion molecule-1 complex (GO:0071065)
